Organism: Homo sapiens
Source: Enrichr library Rummagene signatures
Set type: gene sets mined from supplementary tables of open-access papers
Resource: https://rummagene.com/

Labelled down (136):
- EDN1 (endothelin 1)
- EHD4 (EH domain containing 4)
- EZH2 (enhancer of zeste 2 polycomb repressive complex 2 subunit)
- FZD5 (frizzled class receptor 5)
- GFUS (GDP-L-fucose synthase)
- GNG2 (G protein subunit gamma 2)
- GPRC5A (G protein-coupled receptor class C group 5 member A)
- H1-0 (H1.0 linker histone)
- H6PD (hexose-6-phosphate dehydrogenase/glucose 1-dehydrogenase)
- HMGA1 (high mobility group AT-hook 1)
- HPD (4-hydroxyphenylpyruvate dioxygenase)
- IQGAP2 (IQ motif containing GTPase activating protein 2)
- IRF5 (interferon regulatory factor 5)
- ITGA6 (integrin subunit alpha 6)
- ITPKA (inositol-trisphosphate 3-kinase A)
- ITPRID2 (ITPR interacting domain containing 2)
- JUN (Jun proto-oncogene, AP-1 transcription factor subunit)
- KANK2 (KN motif and ankyrin repeat domains 2)
- KCNQ1 (potassium voltage-gated channel subfamily Q member 1)
- KLF4 (KLF transcription factor 4)
- LARGE1 (LARGE xylosyl- and glucuronyltransferase 1)
- LGR4 (leucine rich repeat containing G protein-coupled receptor 4)
- LRG1 (leucine rich alpha-2-glycoprotein 1)
- LRRK1 (leucine rich repeat kinase 1)
- LTF (lactotransferrin)
- LYN (LYN proto-oncogene, Src family tyrosine kinase)
- MAPK6 (mitogen-activated protein kinase 6)
- MARVELD3 (MARVEL domain containing 3)
- MCCC1 (methylcrotonyl-CoA carboxylase subunit 1)
- MERTK (MER proto-oncogene, tyrosine kinase)
- MET (MET proto-oncogene, receptor tyrosine kinase)
- METRNL (meteorin like, glial cell differentiation regulator)
- MGLL (monoglyceride lipase)
- MICA (MHC class I polypeptide-related sequence A)
- MICB (MHC class I polypeptide-related sequence B)
- MMP14 (matrix metallopeptidase 14)
- MSRA (methionine sulfoxide reductase A)
- MTR (5-methyltetrahydrofolate-homocysteine methyltransferase)
- MUC1 (mucin 1, cell surface associated)
- MYBBP1A (MYB binding protein 1a)
- NEDD4 (NEDD4 E3 ubiquitin protein ligase)
- NEDD4L (NEDD4 like E3 ubiquitin protein ligase)
- NFATC1 (nuclear factor of activated T cells 1)
- NFKB2 (nuclear factor kappa B subunit 2)
- NME1-NME2 (NME1-NME2 readthrough)
- NME2 (NME/NM23 nucleoside diphosphate kinase 2)
- NME2P1 (NME2 pseudogene 1)
- NRG4 (neuregulin 4)
- OASL (2'-5'-oligoadenylate synthetase like)
- ODAM (odontogenic, ameloblast associated)
- OGFRL1 (opioid growth factor receptor like 1)
- ORAI1 (ORAI calcium release-activated calcium modulator 1)
- OSBPL3 (oxysterol binding protein like 3)
- OTX1 (orthodenticle homeobox 1)
- PAQR7 (progestin and adipoQ receptor family member 7)
- PDP1 (pyruvate dehydrogenase phosphatase catalytic subunit 1)
- PIP5K1B (phosphatidylinositol-4-phosphate 5-kinase type 1 beta)
- PLA2G10 (phospholipase A2 group X)
- PLA2G1B (phospholipase A2 group IB)
- PPARD (peroxisome proliferator activated receptor delta)
- PPRC1 (PPARG related coactivator 1)
- PROX1 (prospero homeobox 1)
- PRSS16 (serine protease 16)
- PSMB10 (proteasome 20S subunit beta 10)
- PSTPIP2 (proline-serine-threonine phosphatase interacting protein 2)
- PTPN14 (protein tyrosine phosphatase non-receptor type 14)
- PYGL (glycogen phosphorylase L)
- RAB11FIP4 (RAB11 family interacting protein 4)
- RAB27B (RAB27B, member RAS oncogene family)
- RAF1 (Raf-1 proto-oncogene, serine/threonine kinase)
- RASEF (RAS and EF-hand domain containing)
- RBM38 (RNA binding motif protein 38)
- RBPJ (recombination signal binding protein for immunoglobulin kappa J region)
- RBPMS2 (RNA binding protein, mRNA processing factor 2)
- REEP6 (receptor accessory protein 6)
- RELB (RELB proto-oncogene, NF-kB subunit)
- RHOD (ras homolog family member D)
- RHOU (ras homolog family member U)
- RIPK3 (receptor interacting serine/threonine kinase 3)
- RPS6KB2 (ribosomal protein S6 kinase B2)
- RTN4R (reticulon 4 receptor)
- SERPINB1 (serpin family B member 1)
- SGK1 (serum/glucocorticoid regulated kinase 1)
- SGSH (N-sulfoglucosamine sulfohydrolase)
- SHANK2 (SH3 and multiple ankyrin repeat domains 2)
- SLC19A1 (solute carrier family 19 member 1)
- SLC25A15 (solute carrier family 25 member 15)
- SLC25A37 (solute carrier family 25 member 37)
- SLC9A1 (solute carrier family 9 member A1)
- SMAD6 (SMAD family member 6)
- SMARCD1 (SWI/SNF related BAF chromatin remodeling complex subunit D1)
- SMO (smoothened, frizzled class receptor)
- SMPDL3B (sphingomyelin phosphodiesterase acid like 3B)
- SP100 (SP100 nuclear body protein)
- SP110 (SP110 nuclear body protein)
- SPRY1 (sprouty RTK signaling antagonist 1)
- SPTBN5 (spectrin beta, non-erythrocytic 5)
- SRPK1 (SRSF protein kinase 1)
- TANC1 (tetratricopeptide repeat, ankyrin repeat and coiled-coil containing 1)
- TARBP2 (TARBP2 subunit of RISC loading complex)
- TBC1D16 (TBC1 domain family member 16)
- TCF3 (transcription factor 3)
- TCIRG1 (T cell immune regulator 1, ATPase H+ transporting V0 subunit a3)
- TGIF2 (TGFB induced factor homeobox 2)
- TJP1 (tight junction protein 1)
- TK1 (thymidine kinase 1)
- TLR3 (toll like receptor 3)
- TM4SF1 (transmembrane 4 L six family member 1)
- TMPRSS2 (transmembrane serine protease 2)
- TNFRSF10A (TNF receptor superfamily member 10a)
- TNFRSF10B (TNF receptor superfamily member 10b)
- TNFRSF10C (TNF receptor superfamily member 10c)
- TNFRSF10D (TNF receptor superfamily member 10d)
- TNNI2 (troponin I2, fast skeletal type)
- TP53I11 (tumor protein p53 inducible protein 11)
- TPBG (trophoblast glycoprotein)
- TPD52L1 (TPD52 like 1)
- TPST2 (tyrosylprotein sulfotransferase 2)
- TRABD (TraB domain containing)
- TRIM31 (tripartite motif containing 31)
- TRIM45 (tripartite motif containing 45)
- TRPM4 (transient receptor potential cation channel subfamily M member 4)
- TST (thiosulfate sulfurtransferase)
- TTC7A (tetratricopeptide repeat domain 7A)
- UBD (ubiquitin like modifier D)
- USP54 (ubiquitin specific peptidase 54)
- WDR77 (WD repeat domain 77)
- WWC1 (WW and C2 domain containing 1)
- YAP1 (Yes1 associated transcriptional regulator)
- ZBTB16 (zinc finger and BTB domain containing 16)
- ZFHX3 (zinc finger homeobox 3)
- ZFP36L1 (ZFP36 like 1 zinc finger CCCH-type)
- ZMIZ2 (zinc finger MIZ-type containing 2)
- ZNF444 (zinc finger protein 444)
- ZNF598 (zinc finger protein 598, E3 ubiquitin ligase)
- ZYX (zyxin)

Gene list: PMC6547541-13059 2019 1713 MOESM2 ESM.xlsx-Eig DN-Unnamed 36
Study: PMC6547541
